Disease: autosomal recessive nonsyndromic deafness 3
Species: Homo sapiens
Database: Rat Genome Database disease ontology annotations
Description: An autosomal recessive nonsyndromic deafness that is characterized by prelingual onset with severe to profound, stable hearing loss and has material basis in mutation in the MYO15A gene on chromosome 17p11.
Identifier: DOID:0110488
Synonyms: autosomal recessive deafness 3; autosomal recessive deafness 3, neurosensory nonsyndromic recessive deafness 3; autosomal recessive nonsyndromic hearing loss 3; DFNB3; neurosensory nonsyndromic recessive deafness 3; NRSD3
Parent terms: is a autosomal recessive nonsyndromic deafness
Evidence codes: EXP inferred from experiment; IAGP association of genotype and phenotype; ISS sequence or structural similarity

Genes annotated directly (5):
- COASY (Coenzyme A synthase): IAGP from ClinVar PMID:28492532
- KIFBP (kinesin family binding protein): IAGP from ClinVar PMID:25741868
- LOC130003959: IAGP from ClinVar PMID:25741868
- MYO15A (myosin XVA): EXP from CTD PMID:33372036; IAGP from ClinVar; IAGP from OMIM; 36 more
- OTOF (otoferlin): IAGP from ClinVar PMID:25741868
